Set: RRD1
Species: Saccharomyces cerevisiae
Database: YeastEnrichr library PPI Hubs BioGRID 2018
Set type: interaction partners of the named gene

Genes (53):
- AMOTL2
- APIP
- ATG17 (protein kinase regulatory subunit ATG17)
- BEND7
- CAGE1
- CARD9
- CCR4 (CCR4-NOT core exoribonuclease subunit CCR4)
- CEP63
- CEP70
- COIL
- DAL82 (Dal82p)
- DDIT3
- DHH1 (DExD/H-box ATP-dependent RNA helicase DHH1)
- DNM1 (dynamin-related GTPase DNM1)
- DOCK8
- GSY2 (glycogen (starch) synthase GSY2)
- HDA1 (histone deacetylase HDA1)
- KIN4 (putative serine/threonine protein kinase KIN4)
- KRT15
- LZTS2
- MAGEA11
- MID2 (Mid2p)
- MOB4
- MPT5 (Mpt5p)
- MTUS2
- NAB2 (mRNA-binding protein NAB2)
- NME1 (ncRNA)
- OPTN
- PAT1 (deadenylation-dependent mRNA-decapping factor PAT1)
- PDE9A
- PPH21 (phosphoprotein phosphatase 2A catalytic subunit PPH21)
- PPH3 (phosphoprotein phosphatase PP4 catalytic subunit PPH3)
- PSY2 (Psy2p)
- PUF2 (Puf2p)
- RABAC1
- RPO21 (DNA-directed RNA polymerase II core subunit RPO21)
- SCH9 (serine/threonine protein kinase SCH9)
- SH3GLB2
- SIT4 (type 2A-related serine/threonine-protein phosphatase SIT4)
- SLF1 (Slf1p)
- SPERT
- SSB2 (Hsp70 family ATPase SSB2)
- SSBP2
- TAP42 (Tap42p)
- TDO2
- TPD3 (protein phosphatase 2A structural subunit TPD3)
- TRIM27
- TSC22D4
- URE2 (glutathione peroxidase)
- WWM1 (Wwm1p)
- YAP6 (Yap6p)
- ZBED1
- ZBTB7B
